Disease: renovascular hypertension
Species: Caenorhabditis elegans
Database: Alliance of Genome Resources disease annotations
Description: Hypertension due to RENAL ARTERY OBSTRUCTION or compression.
Identifier: DOID:1591
Synonyms: Goldblatt Hypertension; Goldblatt Syndrome; renal vascular hypertension
Parent terms: is a renal hypertension
Evidence codes: IEA electronic annotation

Associated genes (29):
- acn-1 (Inactive angiotensin-converting enzyme-related protein): implicated via orthology, IEA based on Ace (Rno)
- asp-1 (Aspartic protease 1): marker via orthology, IEA based on REN (Hsa)
- asp-12 (Peptidase A1 domain-containing protein): marker via orthology, IEA based on REN (Hsa)
- asp-15 (Peptidase A1 domain-containing protein): marker via orthology, IEA based on REN (Hsa)
- asp-16 (Peptidase A1 domain-containing protein): marker via orthology, IEA based on REN (Hsa)
- asp-17 (Aspartic protease 17): marker via orthology, IEA based on REN (Hsa)
- asp-18 (Peptidase A1 domain-containing protein): marker via orthology, IEA based on REN (Hsa)
- asp-3 (Aspartic protease 3): marker via orthology, IEA based on REN (Hsa)
- asp-4 (Aspartic protease 4): marker via orthology, IEA based on REN (Hsa)
- asp-5 (Peptidase A1 domain-containing protein): marker via orthology, IEA based on REN (Hsa)
- asp-7 (Peptidase A1 domain-containing protein): marker via orthology, IEA based on REN (Hsa)
- cyd-1 (G1/S-specific cyclin-D): marker via orthology, IEA based on Ccnd2 (Rno)
- gspd-1 (Glucose-6-phosphate 1-dehydrogenase): marker via orthology, IEA based on G6pd (Rno)
- lam-3 (Laminin subunit alpha lam-3): marker via orthology, IEA based on Lama2 (Rno)
- mbk-1 (Dual specificity tyrosine-phosphorylation-regulated kinase mbk-1): marker via orthology, IEA based on Dyrk1a (Rno)
- mlt-7 (Peroxidase mlt-7 light chain): marker via orthology, IEA based on Mpo (Rno)
- nhx-1 (Sodium/hydrogen exchanger): marker via orthology, IEA based on Slc9a1 (Rno)
- nhx-2 (Na(+)/H(+) exchanger protein 2): marker via orthology, IEA based on Slc9a3 (Rno)
- nhx-3 (putative Na(+)/H(+) antiporter nhx-3): marker via orthology, IEA based on Slc9a3 (Rno)
- nhx-6 (Sodium/hydrogen exchanger): marker via orthology, IEA based on Slc9a3 (Rno)
- nhx-9 (putative Na(+)/H(+) antiporter nhx-9): marker via orthology, IEA based on Slc9a3 (Rno)
- ntr-1 (G-protein coupled receptors family 1 profile domain-containing protein;Nematocin receptor 1): marker via orthology, IEA based on Avpr1a (Rno)
- ntr-2 (Nematocin receptor 2): marker via orthology, IEA based on Avpr1a (Rno)
- pbo-4 (Na(+)/H(+) exchanger protein 7): marker via orthology, IEA based on Slc9a1 (Rno)
- pvf-1 (Platelet-derived growth factor (PDGF) family profile domain-containing protein): marker via orthology, IEA based on Pdgfa (Rno)
- rsp-3 (putative splicing factor, arginine/serine-rich 3): marker via orthology, IEA based on Srsf1 (Rno)
- skpo-1 (Peroxidase skpo-1): marker via orthology, IEA based on Mpo (Rno)
- skpo-2 (peroxidase): marker via orthology, IEA based on Mpo (Rno)
- unc-43 (Calcium/calmodulin-dependent protein kinase II association-domain domain-containing protein;Calcium/calmodulin-dependent protein kinase type II): marker via orthology, IEA based on Camk2d (Rno)
